Organism: Homo sapiens
Source: ChEA3 tissue library, endocrine glands
Content: genes co-expressed with the factor in samples of this tissue

Co-expressed genes (300):
REG1A, REG1B, CRNN, VWA5B2, MICALL2, INS, ALLC, CELF3, ACAP3, FEV, MUC6, KAT2A, GML, CHD5, HSF4, KCNQ2, INSRR, KRT9, COL22A1, TCIRG1, FGF17, PTH1R, RP11-665C14.1, KRT20, LSP1,
TH, DEFA5, KLK3, PHOX2A, CRYBA2, WHRN, GHRH, GPR17, RP11-295K3.1, GHRHR, C1QTNF8, TSPYL2, TNS2, SST, CALR4P, TBC1D3G, PLXNB3, MAPK8IP3, CSDC2, MS4A6E, ADAMTS10, BEGAIN, SFRP5, ANKRD24, MIB2,
ANO8, FAM193B, CALY, FAM156B, DMPK, MTND6P5, CRP, TAF1C, CLASRP, ENGASE, ASIC4, TMEM179, STARD10, RP11-989E6.11, NPIPA1, IL17RC, CEACAM7, INO80E, ADGRB1, PKD1, RP11-168A11.4, MATCAP1, DBH, NCKAP5L, MTND1P14,
IFITM10, UNC5A, PTGDS, AKAP8L, HSPB6, KIFC2, LRRC4B, RP5-967N21.2, TMEM259, HDAC10, COL27A1, RPSAP22, RP11-231C14.4, GIGYF1, PLCH2, MYL7, ADGRA1, NSG2, WDR90, PLEKHG5, NOXA1, INSM1, GOLGA6L9, SCNN1D, NECAB3,
RTEL1, EPHA8, SLC6A2, MED25, TBKBP1, LCAT, NYAP1, TBC1D3L, RP11-34P13.15, CPLX3, SPEG, TMEM255B, CROCC, PPP1R35, NEFM, PNPLA7, MTMR9LP, ACCS, RNF112, ACADVL, SGSM2, CLCN7, ZNF692, LCNL1, ABCC8,
NPIPB3, TNK2, CACNA1E, C1orf226, FAM163B, REXO1, PILRB, RP11-583F2.6, CHRD, ABCC3, MAN2C1, BRSK1, PARP10, VPS9D1, AC138969.4, RIPOR3, BAIAP3, AC068724.1, CCDC188, CCNL2, HEXD, AHSA2P, ENTPD6, USP35, IFFO1,
IL27, AC009336.19, PLA2G6, RGS11, TNFRSF25, ATN1, SNRNP70, PABPN1, HOXB6, RHOT2, SLC16A8, DEFA6, SEMA3B, SEC14L1, ME3, PHGR1, ATXN7L2, ADAM33, RP5-966M1.6, FGR, IDUA, FCN2, TNFRSF14, GPT, EME2,
ZDHHC8, MCOLN3, CTIF, TAF6L, PLCB3, KRT223P, KRT13, RBM6, ZNF513, C19orf18, MT-ND3, SPTBN4, CENPT, RTEL1-TNFRSF6B, SLURP1, ARHGAP33, SH2B1, PNMT, BRSK2, ATG16L2, CDK9, OLFM4, NGB, NEIL1, SREBF1,
SPSB3, NFATC4, PCBP4, HSPB7, PFDN6, TUBGCP6, TRMT2A, RCN3, AAAS, BAHCC1, PLEKHO1, GNG8, PKD1P6, ADAMTSL2, KNDC1, SRRM3, CHKB, MTND3P23, TSPOAP1, KIF1A, BRAT1, MXD4, TRIM54, OXER1, SYNGAP1,
FAM43B, PPFIA2, DPP7, NPPA, KIAA0930, MYH6, TAFA3, SDC3, INTS11, GDPD5, VARS2, DLG4, CAPN10, KLK1, CXXC1, TMEM175, SCGB1D2, VN1R28P, RP11-809N8.5, APBB3, S100A8, H2AB3, CES5A, RIN3, STAB1,
NME3, MYO7A, BCAN, ANAPC2, INPPL1, ZNF205, PRKRIP1, F10, ALKAL2, FSTL3, C1QTNF1, TRMT1, KLK4, RABEP2, CFAP144P1, NSMF, AUP1, SHANK3, PDZD4, EXD3, EML3, E4F1, TLE5, LZTR1, CAMK1,
TAOK2, PRR14, LGI4, KMT2B, SLC25A28, HAND2, ZNF83, ABTB1, CPLX2, RAPGEFL1, NR5A1, ULK1, CIC, LIMS2, GNAO1, ARHGEF1, ZNF76, TELO2, ADAMTS7, ZNF276, MTMR11, LRCH4, GKN1, CCDC78, CYCSP28

Transcription factor: MLXIPL (MLX interacting protein like)
